Gene list: HCN2 channel complex
Species: Homo sapiens
Database: Enrichr library Jensen COMPARTMENTS
Set type: proteins located in a subcellular compartment
Resource: http://compartments.jensenlab.org/

Genes (22):
- SKAP2 (src kinase associated phosphoprotein 2)
- TRPV1 (transient receptor potential cation channel subfamily V member 1)
- CA5B (carbonic anhydrase 5B)
- HCN2 (hyperpolarization activated cyclic nucleotide gated potassium and sodium channel 2)
- MALAT1 (metastasis associated lung adenocarcinoma transcript 1)
- BMERB1 (bMERB domain containing 1)
- AQP1 (aquaporin 1 (Colton blood group))
- CNGA3 (cyclic nucleotide gated channel subunit alpha 3)
- ADRB2 (adrenoceptor beta 2)
- HCN4 (hyperpolarization activated cyclic nucleotide gated potassium channel 4)
- PEX5L (peroxisomal biogenesis factor 5 like)
- HCN3 (hyperpolarization activated cyclic nucleotide gated potassium channel 3)
- PRKG2 (protein kinase cGMP-dependent 2)
- ALG10 (ALG10 alpha-1,2-glucosyltransferase)
- NMU (neuromedin U)
- KCNE2 (potassium voltage-gated channel subfamily E regulatory subunit 2)
- PTPRA (protein tyrosine phosphatase receptor type A)
- NEFH (neurofilament heavy chain)
- NMUR2 (neuromedin U receptor 2)
- CNGA1 (cyclic nucleotide gated channel subunit alpha 1)
- SHPK (sedoheptulokinase)
- ALG10B (ALG10 alpha-1,2-glucosyltransferase B)
